# monoatomic ion transport

Organism: Bos taurus
Source: Gene Ontology annotations
Aspect: biological process
Further genes annotated only to more specific terms: 571
Evidence codes: IEA electronic annotation; ISS sequence or structural similarity

The directed movement of a monoatomic ion into, out of or within a cell, or between cells, by means of some agent such as a transporter or pore. Monatomic ions (also called simple ions) are ions consisting of exactly one atom.

Genes annotated directly (3):
- GABRB1 (gamma-aminobutyric acid type A receptor subunit beta1): involved in, IEA; ISS
- GLRA1 (glycine receptor alpha 1): involved in, IEA; ISS
- GLRB (glycine receptor beta): involved in, IEA; ISS

Genes annotated directly: involved in, IEA (190):
KCNG2, GRID2, CHRNA9, KCNE3, SLC9C1, GABRG1, GABRP, GRIN1, CACNA1S, SFXN5, KCNC1, GRIA3, KCNE4, SLC12A2, GABRA4, GRIK4, GABRG2, CHRNB4, CNGA1, CNGB3, KCNC4, HTR3C, CACNA1F, SCN4A, CATSPER1,
NALCN, P2RX7, KCNQ1, TRPV1, CATSPER4, KCNH3, KCNA5, CHRNA7, ITGAE, GABRQ, GABRA3, ITPR2, HVCN1, SLC12A9, SCN5A, GABRA2, TPC3, TRPM4, TRPC4, CHRNA5, LOC112441549, GRIN2A, TRPV4, CFTR, KCNH7,
SFXN4, GABRE, CACNA1B, TRPV6, CHRNA6, ZACN, GRIA4, A0AAA9T5B9, HTR3A, SCN8A, GABRR2, HCN1, CACNA1I, KCNH5, GRIN2D, KCNA6, SLC12A1, KCND3, SLC12A7, KCNQ4, GRIK1, A0AAA9S9T4, SCN10A, ITPR1, CACNA1A,
SCN1A, GRIA2, CNGB1, SFXN1, CHRNB1, CNGA2, SFXN3, TPCN2, KCNB2, RYR3, LOC616094, CACNA1G, RYR2, HCN4, P2RX2, KCNC3, KCNQ3, SCN9A, FXYD1, KCNA10, CNGA3, WNK1, KCNA1, CACNA1E, KCNV2,
SCN7A, GABRD, GLRA3, CACNA1C, GABRR3, TPCN1, KCNE2, KCNH1, GABRA6, KCNB1, KCNE5, GABRB2, GRIN2C, TRPA1, KCNH4, CHRNA4, GABRA1, GRIK5, GRIN3A, KCNQ2, GLRA4, KCNG1, TRPC5, KCNMA1, P2RX6,
SLC12A4, TRPM2, SLC12A5, TRPM1, CHRNA2, KCNG3, GRIN2B, KCNC2, TRPV3, GABRB3, CHRNE, P2RX3, SFXN2, CHRNA10, KCNA3, GRID1, CHRND, P2RX4, SCN2A, KCNS3, SLC12A8, GRIA1, CATSPER3, ITPR3, KCNS1,
CACNA1D, KCNA7, SLC12A6, HCN3, KCNS2, TRPV2, SLC4A5, KCND1, FXYD2, KCND2, KCNH8, GRIK3, CNGA4, CHRNA3, KCNF1, KCNE1, KCNU1, CHRNB3, GABRA5, KCNH6, CHRNB2, RYR1, SLC4A10, HTR3B, KCNH2,
TRPV5, HCN2, KCNQ5, CHRNG, CATSPER2, GRIN3B, SLC12A3, KCNA2, CHRNA1, P2RX1, TRPM3, KCNV1, SCN11A, KCNA4, GABRG3

Identifier: GO:0006811
Parent terms: is a transport
Child terms with annotated genes: monoatomic cation transport (655); monoatomic anion transport (110); monoatomic ion transmembrane transport (694)
